Organism: Homo sapiens
Source: miEAA, miRTarBase mature

microRNAs (34):
- hsa-miR-1-3p
- hsa-miR-127-5p
- hsa-miR-132-3p
- hsa-miR-155-5p
- hsa-miR-15b-5p
- hsa-miR-194-5p
- hsa-miR-203a-3p
- hsa-miR-212-3p
- hsa-miR-222-5p
- hsa-miR-3672
- hsa-miR-3692-5p
- hsa-miR-374a-5p
- hsa-miR-3928-5p
- hsa-miR-424-3p
- hsa-miR-4277
- hsa-miR-4329
- hsa-miR-4474-3p
- hsa-miR-4499
- hsa-miR-4501
- hsa-miR-4659a-3p
- hsa-miR-4659b-3p
- hsa-miR-4663
- hsa-miR-545-5p
- hsa-miR-5584-3p
- hsa-miR-6071
- hsa-miR-6728-3p
- hsa-miR-6806-3p
- hsa-miR-6864-3p
- hsa-miR-6875-3p
- hsa-miR-7160-5p
- hsa-miR-802
- hsa-miR-8077
- hsa-miR-873-3p
- hsa-miR-93-3p

microRNA set: ARID2
